Organism: Mus musculus
Source: Mouse Genome Informatics, Mammalian Phenotype annotations of single-gene genotypes

Genes whose perturbation gives this phenotype (13):
- Trp63 (transformation related protein 63): Trp63<tm2Brd>/Trp63<tm2Brd> PMID:17079275
- Gpc3 (glypican 3): Gpc3<tm1Snd>/Y PMID:10964473
- Slc32a1 (solute carrier family 32 (GABA vesicular transporter), member 1): Slc32a1<tm1.1Bgc>/Slc32a1<tm1.1Bgc> PMID:20333300
- Lrp2 (low density lipoprotein receptor-related protein 2): Lrp2<b2b2671Clo>/Lrp2<b2b2671Clo>
- Pbx1 (pre B cell leukemia homeobox 1): Pbx1<em1Dunw>/Pbx1<em1Dunw> PMID:31625560
- Col27a1 (collagen, type XXVII, alpha 1): Col27a1<tm1.2Rpbh>/Col27a1<tm1.2Rpbh> PMID:22206015
- Ift27 (intraflagellar transport 27): Ift27<tm1b(EUCOMM)Hmgu>/Ift27<tm1b(EUCOMM)Hmgu> PMID:25446516
- Nprl3 (nitrogen permease regulator-like 3): Nprl3<tm1.1Drhi>/Nprl3<tm1.1Drhi> PMID:22538705
- Myh10 (myosin, heavy polypeptide 10, non-muscle): Myh10<tm3.1Rsad>/Myh10<tm3.1Rsad> PMID:24825879
- Bmp5 (bone morphogenetic protein 5): Bmp5<se>/Bmp5<se> PMID:5692092
- Pcdhg: Pcdhg<tm1.1Tman>/Pcdhg<tm1.1Tman> PMID:22884324
- Nbea (neurobeachin): Nbea<Gt(RRK418)Byg>/Nbea<Gt(RRK418)Byg> PMID:19723784
- Gad1 (glutamate decarboxylase 1): Gad1<tm1.1Bgc>/Gad1<tm1.1Bgc> PMID:20333300

Phenotype: umbilical hernia
an outward bulging (protrusion) of the abdominal lining or part of the abdominal organ(s) through the area around the umbilicus; occurs when the muscle through which blood vessels pass to feed the developing fetus fails to completely close
Identifier: MP:0010146
Parent terms: is a abnormal umbilical cord morphology
